lipoyl(octanoyl) transferase activity
Candida parapsilosis CDC317, Gene Ontology annotations

Catalysis of the reaction: L-lysyl-[protein] + octanoyl-[ACP] = H+ + holo-[ACP] + N6-octanoyl-L-lysyl-[protein].

Identifier: GO:0033819
Synonyms: lipoate/octanoate transferase activity; lipoyl (octanoyl)-acyl carrier protein:protein transferase activity; lipoyl (octanoyl)-acyl-carrier-protein-protein N-lipoyltransferase activity; octanoyl-acyl carrier protein-protein N-octanoyltransferase activity; octanoyl-acyl-carrier-protein-protein N-octanoyltransferase activity; octanoyl-acyl-carrier-protein:protein N-octanoyltransferase activity
Parent terms: is a acyltransferase activity, transferring groups other than amino-acyl groups; is a catalytic activity, acting on a protein
Aspect: molecular function
Evidence codes: IEA electronic annotation

Genes annotated directly (1):
- CPAR2_108550 (lipoyl(octanoyl) transferase): enables, IEA
